TG(16:0/22:5(7Z,10Z,13Z,16Z,19Z)/20:4(8Z,11Z,14Z,17Z))
Homo sapiens, Harmonizome dataset HMDB Metabolites of Enzymes

Link: http://www.hmdb.ca/metabolites/HMDB44608
Set type: metabolite
Association: protein-metabolite associations by manual literature curation
Measurement: association by literature curation

Genes (34):
- APOA1 (apolipoprotein A1)
- APOA4 (apolipoprotein A4)
- APOA5 (apolipoprotein A5)
- APOB (apolipoprotein B)
- APOC3 (apolipoprotein C3)
- APOE (apolipoprotein E)
- CD36 (CD36 molecule (CD36 blood group))
- CEL (carboxyl ester lipase)
- CES1 (carboxylesterase 1)
- CETP (cholesteryl ester transfer protein)
- CPT1A (carnitine palmitoyltransferase 1A)
- CPT1B (carnitine palmitoyltransferase 1B)
- CPT2 (carnitine palmitoyltransferase 2)
- DGAT1 (diacylglycerol O-acyltransferase 1)
- DGAT2 (diacylglycerol O-acyltransferase 2)
- LIPA (lipase A, lysosomal acid type)
- LIPC (lipase C, hepatic type)
- LIPE (lipase E, hormone sensitive type)
- LIPF (lipase F, gastric type)
- LIPG (lipase G, endothelial type)
- LPL (lipoprotein lipase)
- MGLL (monoglyceride lipase)
- MOGAT1 (monoacylglycerol O-acyltransferase 1)
- MOGAT2 (monoacylglycerol O-acyltransferase 2)
- MOGAT3 (monoacylglycerol O-acyltransferase 3)
- MTTP (microsomal triglyceride transfer protein)
- P4HB (prolyl 4-hydroxylase subunit beta)
- PLB1 (phospholipase B1)
- PNLIP (pancreatic lipase)
- PNLIPRP1 (pancreatic lipase related protein 1)
- PNLIPRP2 (pancreatic lipase related protein 2 (gene/pseudogene))
- PNPLA3 (patatin like domain 3, 1-acylglycerol-3-phosphate O-acyltransferase)
- PNPLA4 (patatin like domain 4, phospholipase and triacylglycerol lipase)
- SLC27A1 (solute carrier family 27 member 1)
